# riluzole

Organism: Homo sapiens
Source: DSigDB
Evidence: approved drug, PubChem bioassay activity

Targets (23):
- AHR (aryl hydrocarbon receptor): Potency 10.5909 uM; AhR Potency (uM) 20.3361 uM
- AR (androgen receptor): Ratio Potency (uM) 23.9145 uM
- ATAD5 (ATPase family AAA domain containing 5): Potency 11.8832 uM; ATAD5 Potency (uM) 12.5873 uM
- CYP1A2 (cytochrome P450 family 1 subfamily A member 2)
- CYP3A4 (cytochrome P450 family 3 subfamily A member 4): Potency 31.6228 uM
- ESR1 (estrogen receptor 1): Potency 5.9557 uM
- HTR1A (5-hydroxytryptamine receptor 1A)
- NPC1 (NPC intracellular cholesterol transporter 1): Potency 10.3225 uM
- NR3C1 (nuclear receptor subfamily 3 group C member 1)
- RAB9A (RAB9A, member RAS oncogene family): Potency 10.3225 uM
- SCN10A (sodium voltage-gated channel alpha subunit 10)
- SCN11A (sodium voltage-gated channel alpha subunit 11)
- SCN1A (sodium voltage-gated channel alpha subunit 1)
- SCN2A (sodium voltage-gated channel alpha subunit 2)
- SCN3A (sodium voltage-gated channel alpha subunit 3)
- SCN4A (sodium voltage-gated channel alpha subunit 4)
- SCN5A (sodium voltage-gated channel alpha subunit 5)
- SCN7A (sodium voltage-gated channel alpha subunit 7)
- SCN8A (sodium voltage-gated channel alpha subunit 8)
- SCN9A (sodium voltage-gated channel alpha subunit 9)
- SLC6A2 (solute carrier family 6 member 2): IC50 1.733 uM
- TARDBP (TAR DNA binding protein): Potency 12.5893 uM
- TP53 (tumor protein p53): Potency 7.4978 uM; Ratio Potency (uM) 8.65833 uM
